mir-7480
Gallus gallus, miEAA, miRBase Family precursor

microRNAs (2):
- gga-mir-7480-1
- gga-mir-7480-2
